# ZNF175

Organism: Homo sapiens
Source: miEAA, miRTarBase mature

microRNAs (45):
- hsa-miR-1228-3p
- hsa-miR-335-5p
- hsa-miR-603
- hsa-miR-301a-5p
- hsa-miR-6874-3p
- hsa-miR-6742-3p
- hsa-miR-1199-5p
- hsa-miR-6807-5p
- hsa-miR-6751-3p
- hsa-miR-3168
- hsa-miR-2117
- hsa-miR-146a-3p
- hsa-miR-197-3p
- hsa-miR-6735-3p
- hsa-miR-7161-3p
- hsa-miR-1229-3p
- hsa-miR-6852-5p
- hsa-miR-27b-3p
- hsa-miR-5195-3p
- hsa-miR-301b-5p
- hsa-miR-1343-3p
- hsa-miR-8485
- hsa-miR-330-5p
- hsa-miR-629-5p
- hsa-miR-4653-5p
- hsa-miR-302c-5p
- hsa-miR-342-3p
- hsa-miR-490-3p
- hsa-miR-148b-5p
- hsa-miR-6783-3p
- hsa-miR-1914-5p
- hsa-miR-4303
- hsa-miR-216b-3p
- hsa-miR-27a-3p
- hsa-miR-939-3p
- hsa-miR-4325
- hsa-miR-3191-5p
- hsa-miR-2861
- hsa-miR-513a-5p
- hsa-miR-6811-3p
- hsa-miR-374b-5p
- hsa-miR-3921
- hsa-miR-149-5p
- hsa-miR-5584-3p
- hsa-miR-627-3p
